# NONHSAG053216

Organism: Homo sapiens
Source: miEAA, NPInter mature

microRNAs (2):
- hsa-miR-154-3p
- hsa-miR-409-5p
